Organism: Homo sapiens
Source: ChEA3 tissue library, circulatory
Content: genes co-expressed with the factor in samples of this tissue

Co-expressed genes (300):
PIGQ, CCDC106, RNF208, ZNF580, ZNF771, CTXN1, ZNF444, LRFN3, ZNF524, ZNF775, SRC, ABHD8, CBARP, HSD17B1, ZNF865, RFNG, ANKRD13B, PAK4, NAT14, ZNF575, TMEM175, VPS9D1, ZBTB45, MAP1LC3A, SAMD10,
TOR4A, SHARPIN, TMEM259, ALKBH4, EPN1, RANBP3, MOSPD3, REXO1, GLI4, PRR7, MYPOP, ZNF837, NME3, VPS37D, SLC26A11, SLC45A1, TBC1D17, PTOV1, MAP2K7, CPTP, DNAJC4, CCDC85B, ZDHHC24, ABHD16B, TMEM184B,
DNAJC30, ZNHIT2, UBALD1, CDR2L, SCAMP4, SAXO4, FBXW9, CHMP6, ZNF219, ZNF428, BRICD5, PPP1R37, ADAT3, GPR137, ZDHHC8, FAM171A2, CLPP, DUSP8P5, ZNF768, UCN, FAAP100, MPND, BORCS8-MEF2B, TMEM240, MED25,
ZNF628, TEPSIN, GAMT, MIR1199, PPP1R35, PCSK4, FAAP20, CHST14, ZDHHC1, TCF3, TPRN, TUBG2, SLC33A2, TUT1, NPDC1, ARMC7, FBXO46, DLG4, ZNF446, PIAS4, WDR24, ZGLP1, ZNF653, MCRIP1, HSF1,
TCEA2, AC002398.9, ZNF341, MAP3K10, AC018755.16, KAT2A, SLC25A42, ZNF358, MAP2K2, PGLS, ASB16, CERS1, BICRA, GAS2L1, NAA80, PLCD3, BAX, DENND6B, GNB3, POLL, SNORC, EFNA3, CYSRT1, MOB3A, MMP25,
SPHK2, CCDC183, SSBP4, SLC9A5, PEX11G, PIGZ, MVB12A, FBRSL1, RP11-274B21.3, MINK1, FASTK, SPATC1L, FIZ1, HCFC1R1, EXD3, NLGN2, SH3GLB2, DNASE1L2, HDAC10, GDF1, HSD17B1P1, CLDN15, TMEM86B, TMEM150A, JMJD7,
FAM167B, RGS19, TRABD, TMUB1, RP11-34P13.15, UBE2M, SAMD1, TTC36, FAM53A, HES7, CFAP184, URAHP, BORCS6, LMNTD2, SPPL2B, GFER, GPS1, WIZ, CEL, SNRNP70, FAM89B, KIFC2, HYAL3, SCNN1D, ANTKMT,
RP4-669L17.8, EVA1B, LMTK3, SELENOO, ARRDC1, CTB-50L17.10, ZFTRAF1, NDOR1, PCGF2, PNKP, CC2D1A, RARA, TMUB2, AK1, ZNF784, EVI5L, SGSH, ZNF213, MIEF2, AC112497.1, TMEM161A, MEN1, CCDC61, CSNK1E, B3GALT6,
CLEC4GP1, CTA-963H5.5, SDF4, PPP1R13L, RHPN1, MAP7D1, ASIC3, OXLD1, LRRC75B, ZNF513, G6PC3, USP21, MARK4, PLD3, FBXL9P, BBC3, NME4, ACBD4, RP11-599B13.6, WBP1, TSNAXIP1, CMTM1, ZNF581, SLC75A1, IGSF23,
MADCAM1, MAPK7, TPGS1, BTBD2, TMEM121, CUEDC1, MLST8, RP11-274B21.4, EPOR, MGAT5B, TRMT2A, MEF2B, ENTREP3, LPCAT4, SH3GL1P3, TKFC, NPRL3, PLXNB3, SLC39A3, TBKBP1, R3HDM4, ARL2, FHIP2B, NYAP1, ZMIZ2,
LOC440461, CPSF1, SHISA4, KLHL17, SIX5, TRIM74, SYNGR2, SOX12, ESS2, OCEL1, CCDC24, ATP5F1D, TMEM94, HOXB5, NDUFS8, TNFSF12, SIGIRR, FBXO44, TCF15, SH2B1, C11orf68, TMEM129, ALOX12, DXO, ANO8,
ENKD1, SIRT6, COL11A2, BAD, NR2F6, RP4-583P15.15, SLC43A2, SCAF1, SH3GL1, TAFAZZIN, FOXO6, SLC4A11, YIF1B, DPP7, RBM42, AC129492.1, ACSF2, SPATA20, NPEPL1, CTU1, ATG4B, THAP8, ABHD17A, TAB1, FRS3

Transcription factor: ZNF579 (zinc finger protein 579)
